# PD230626

Organism: Homo sapiens
Source: Probes & Drugs

Targets (8):
- ALDH1A1 (aldehyde dehydrogenase 1 family member A1): biochemical pActivity 5.05
- LMNA (lamin A/C): biochemical pActivity 4.5
- MAPT (microtubule associated protein tau): biochemical pActivity 5.5
- NPC1 (NPC intracellular cholesterol transporter 1): biochemical pActivity 6.95
- PHKA2 (phosphorylase kinase regulatory subunit alpha 2): biochemical pActivity 5.05
- PKM (pyruvate kinase M1/2): biochemical pActivity 4.95
- RAB9A (RAB9A, member RAS oncogene family): biochemical pActivity 5.85
- RORC (RAR related orphan receptor C): biochemical pActivity 5.82
